M13.9 Gene transcription
Homo sapiens, BloodGen3 blood transcription modules

Module aggregate: A3
Method: co-expression across 16 blood transcriptome conditions

Genes (99):
ADAT1, ADNP2, AKAP8, ALG6, ALS2, ANKHD1, ANKRD10, AP4E1, APTX, ARL5A, ATG16L1, ATP11C, ATP2A2, BFAR, BRPF1, CASP2, CBR4, CCDC77, CDK13, CEBPG, CENPT, CEP192, CGGBP1, CHCHD7, CIPC,
CNOT6, CSTF3, CTCF, DDX46, DELE1, DESI2, DHFR2, DHPS, DHX15, DHX33, DRAM2, EDRF1, EHD4, EIF2S3, EPM2AIP1, ERP27, FNTA, GALNT11, GNPTAB, HNRNPD, HSPA14, IPCEF1, KIAA1191, KIF13B, KRIT1,
LOC400657, LOC650215, HS.126768, HS.19339, HS.294103, HS.538259, MFSD8, MIOS, MTMR9, MTRR, MUS81, NCOA5, NHLRC3, NONO, NPC1, NRIP1, PDCD6IP, PI4KAP2, PIGA, POC5, PPWD1, PROSER1, PTBP2, RARS2, RBM4B, RHOT2, RWDD4, S100PBP,
SEC22C, SEC23IP, SKP2, SLC46A3, SLF2, SMAP1, SREK1, SRSF2, TBCE, TFCP2, TMX3, TRAM1, U2SURP, UBE3C, UTP14C, WDR7, WDSUB1, ZNF189, ZNF318, ZNF451, ZNF518B
